GO term: L-cysteine catabolic process
Species: Drosophila melanogaster
Database: Gene Ontology annotations
Description: The chemical reactions and pathways resulting in the breakdown of L-cysteine.
Identifier: GO:0019448
Synonyms: L-cysteine breakdown; L-cysteine catabolism; L-cysteine degradation
Parent terms: is a sulfur amino acid catabolic process; is a amino acid catabolic process; is a proteinogenic amino acid catabolic process
Aspect: biological process
Evidence codes: IBA biological aspect of ancestor

Genes annotated directly (1):
- CG5493 (uncharacterized protein): involved in, IBA
